# FAM53C

Organism: Homo sapiens
Source: miEAA, NPInter precursor

microRNAs (4):
- hsa-mir-107
- hsa-mir-222
- hsa-mir-24-1
- hsa-mir-29c
